Relations of Homo sapiens CFHR1 in curated interaction databases, through Pathway Commons

CFHR1 interacts with AGPAT1 (BioGRID) [PMID 33961781]; APOA1 (HPRD) [PMID 8663389]; CFH (HPRD) [PMID 8663389]; CFHR2 (IntAct/BioGRID) [PMID 28514442, 33961781]; CFHR4 (IntAct) [PMID 32034129]; CFI (IntAct) [PMID 32034129]; LBP (BioGRID/HPRD) [PMID 8663389]; PRDX4 (BioGRID) [PMID 21988832].